Organism: Schizosaccharomyces pombe
Source: Gene Ontology annotations
Aspect: molecular function
Evidence codes: IBA biological aspect of ancestor; ISS sequence or structural similarity

Genes annotated directly (2):
- SPOM_SPAC15A10.06: enables, IBA
- kha1: enables, ISS; IBA

GO term: potassium:proton antiporter activity
Enables the transfer of a solute or solutes from one side of a membrane to the other according to the reaction: K+(in) + H+(out) = K+(out) + H+(in).
Identifier: GO:0015386
Synonyms: potassium:hydrogen antiporter activity
Parent terms: is a solute:potassium antiporter activity; is a metal cation:proton antiporter activity
